Organism: Homo sapiens
Source: Probes & Drugs

Targets (6):
- CYP1A2 (cytochrome P450 family 1 subfamily A member 2): biochemical pActivity 5.1
- CYP2C19 (cytochrome P450 family 2 subfamily C member 19): biochemical pActivity 5.4
- CYP2D6 (cytochrome P450 family 2 subfamily D member 6 (gene/pseudogene)): biochemical pActivity 4.9
- CYP3A4 (cytochrome P450 family 3 subfamily A member 4): biochemical pActivity 4.6
- LMNA (lamin A/C): biochemical pActivity 5.35
- TSHR (thyroid stimulating hormone receptor): biochemical pActivity 4.5

Compound: PD226136
